MP_ENHANCED_COORDINATION
Mus musculus, MSigDB 2026.2.Mm, Mammalian Phenotype Ontology

improved ability to execute integrated movements of muscle

Exact source: MP:0003858

Members (36):
- Pianp (PILR alpha associated neural protein)
- Slc45a4 (solute carrier family 45, member 4)
- Abca2 (ATP-binding cassette, sub-family A member 2)
- Camk2a (calcium/calmodulin-dependent protein kinase II alpha)
- Smn1 (survival motor neuron 1)
- Ilkap (integrin-linked kinase-associated serine/threonine phosphatase 2C)
- Drd4 (dopamine receptor D4)
- Chrnb2 (cholinergic receptor nicotinic beta 2 subunit)
- Htt (huntingtin)
- Gpr37l1 (G protein-coupled receptor 37-like 1)
- Lrtm2 (leucine-rich repeats and transmembrane domains 2)
- Adam18 (a disintegrin and metallopeptidase domain 18)
- Lpar5 (lysophosphatidic acid receptor 5)
- Galnt14 (polypeptide N-acetylgalactosaminyltransferase 14)
- Atxn3 (ataxin 3)
- Nlgn3 (neuroligin 3)
- Ifitm1 (interferon induced transmembrane protein 1)
- Folh1 (folate hydrolase 1)
- Atp1a3 (ATPase, Na+/K+ transporting, alpha 3 polypeptide)
- Kndc1 (kinase non-catalytic C-lobe domain (KIND) containing 1)
- Vapb (vesicle-associated membrane protein, associated protein B and C)
- Htr7 (5-hydroxytryptamine (serotonin) receptor 7)
- Kansl1 (KAT8 regulatory NSL complex subunit 1)
- Senp1 (SUMO1/sentrin specific peptidase 1)
- Foxs1 (forkhead box S1)
- Cd44 (CD44 antigen)
- Kalrn (kalirin, RhoGEF kinase)
- Arx (aristaless related homeobox)
- Adra1d (adrenergic receptor, alpha 1d)
- Elovl6 (ELOVL fatty acid elongase 6)
- Arl6ip5 (ADP-ribosylation factor-like 6 interacting protein 5)
- Akr1c14 (aldo-keto reductase family 1, member C14)
- Nos1 (nitric oxide synthase 1, neuronal)
- Slitrk2 (SLIT and NTRK-like family, member 2)
- Mmp24 (matrix metallopeptidase 24)
- Lrrk2 (leucine-rich repeat kinase 2)
